Organism: Homo sapiens
Source: DoRothEA
Confidence scale: A (highest, curated) to E (lowest, predicted from motifs or co-expression)

Confidence A, negative mode of regulation (5):
HOXA4, BCL2, HGF, HSD17B1, ACHE

Confidence A, positive mode of regulation (57):
DBH CFTR PRKCA POLD2 NME3 TIMP2 ERBB2 VEGFA GUSB MPG APP CDH1 SPRY2 TH GAST SP1 CDKN1A CRX ADRA1A CRABP2 TAF7 CYP11A1 ETS1 ADM SLC19A1
F2R CCNB1 PLAUR OAT MYC FAS EGFR KRT5 FOXA1 PENK ADRA2B NR3C1 MIP HIP1 GALNT3 SERPINE1 KIT MMP2 CSH1 IGFBP5 SNAP91 FMR1 BACE1 PVR PTGS2
HTT CGA L1CAM SMPD1 S100B HMOX1 GPX4

Transcription factor: TFAP2A (transcription factor AP-2 alpha)
